galactosylxylosylprotein 3-beta-galactosyltransferase activity
Xenopus tropicalis, Gene Ontology annotations

Catalysis of the reaction: 4-beta-D-galactosyl-O-beta-D-xylosylprotein + UDP-galactose = 3-beta-D-galactosyl-4-beta-D-galactosyl-O-beta-D-xylosylprotein + UDP.

Identifier: GO:0047220
Parent terms: is a UDP-galactosyltransferase activity; is a catalytic activity, acting on a glycoprotein
Aspect: molecular function
Evidence codes: IBA biological aspect of ancestor; IEA electronic annotation

Genes annotated directly (1):
- b3galt6 (Beta-1,3-galactosyltransferase 6): enables, IEA; IBA
